Organism: Homo sapiens
Source: CellMarker 2.0
Tissue: Undefined
Condition: Undefined

Marker genes (4):
- FOXP3 (forkhead box P3): experiment (PMID 31700674)
- IL2RA (interleukin 2 receptor subunit alpha): reported as CD25; experiment (PMID 31700674)
- CD3: experiment (PMID 31700674)
- CD4 (CD4 molecule): experiment (PMID 31700674)

Cell type: Regulatory T(Treg) cell, Undefined, Undefined
Cell Ontology: CL:0000815
Papers: Microfluidics-assisted multiplexed biomarker detection for in situ mapping of immune cells in tumor sections. Microsystems & nanoengineering 2019 (PMID 31700674)
